# CD8+ T cell, Thymus

Organism: Homo sapiens
Source: CellMarker 2.0
Tissue: Thymus
Condition: normal

Marker genes (2):
- CD8A (CD8 subunit alpha): reported as CD8; experiment (PMID 32079746); review (PMID 34160330)
- CD8B (CD8 subunit beta): experiment (PMID 32079746)

Cell Ontology: CL:0000625
Papers: A cell atlas of human thymic development defines T cell repertoire formation. Science (New York, N.Y.) 2020 (PMID 32079746) | T Cells: A Growing Universe of Roles in Neurodegenerative Diseases. The Neuroscientist : a review journal bringing neurobiology, neurology and 2021 (PMID 34160330)
